# telomerase catalytic core complex

Organism: Schizosaccharomyces pombe
Source: Gene Ontology annotations
Aspect: cellular component
Evidence codes: IBA biological aspect of ancestor; IDA direct assay

The minimal catalytic core of telomerase is a ribonucleoprotein complex composed of a catalytic reverse transcriptase subunit and an RNA subunit that provides the template for telomeric DNA addition.

Genes annotated directly (1):
- trt1 (telomerase reverse transcriptase Trt1): part of, IDA PMID:18157152; IDA PMID:24793650; IBA

Identifier: GO:0000333
Parent terms: is a telomerase holoenzyme complex; is a transferase complex, transferring phosphorus-containing groups
